MRPL22 (Saccharomyces cerevisiae): relations recorded in curated interaction databases

MRPL22 interacts with ADA2 (IntAct) [PMID 21734642]; CCR4 (BioGRID) [PMID 29158339]; COX20 (BioGRID) [PMID 27550809]; FAS1 (IntAct) [PMID 16429126]; GCN1 (IntAct) [PMID 16429126]; MRM1 (IntAct) [PMID 16429126]; MRPL1 (IntAct) [PMID 12392552, 16429126]; MRPL10 (IntAct) [PMID 16429126, 24675956]; MRPL13 (IntAct) [PMID 16429126, 24675956]; MRPL15 (IntAct) [PMID 16429126, 24675956]; MRPL16 (IntAct) [PMID 16429126, 24675956]; MRPL17 (IntAct) [PMID 16429126, 24675956]; MRPL20 (IntAct) [PMID 16429126, 24675956]; MRPL23 (IntAct) [PMID 16429126, 24675956]; MRPL24 (IntAct) [PMID 16429126, 24675956]; MRPL27 (IntAct) [PMID 16429126, 24675956]; MRPL28 (IntAct) [PMID 16429126, 24675956]; MRPL3 (IntAct) [PMID 16429126, 24675956]; MRPL32 (IntAct) [PMID 24675956]; MRPL33 (IntAct) [PMID 24675956]; MRPL35 (IntAct) [PMID 16429126, 24675956]; MRPL36 (IntAct) [PMID 16429126, 24675956]; MRPL38 (IntAct) [PMID 24675956]; MRPL39 (IntAct) [PMID 16429126, 24675956]; MRPL4 (IntAct/BioGRID) [PMID 16429126, 20404317, 21670217, 24675956].
MRPL22 interacts with MRPL40 (IntAct) [PMID 24675956]; MRPL44 (IntAct) [PMID 16429126]; MRPL49 (IntAct) [PMID 24675956]; MRPL50 (IntAct) [PMID 12392552, 24675956]; MRPL51 (IntAct) [PMID 12392552, 16429126, 24675956]; MRPL9 (IntAct) [PMID 16429126, 24675956]; NAB2 (BioGRID) [PMID 19840948]; PDB1 (IntAct) [PMID 16429126]; PRO1 (IntAct/BioGRID) [PMID 16429126]; PWP1 (IntAct) [PMID 16429126]; RPL5 (IntAct) [PMID 16429126]; RRP12 (IntAct) [PMID 16429126]; SGF29 (IntAct/BioGRID) [PMID 21734642]; SHQ1 (IntAct) [PMID 16429126]; SSA2 (IntAct) [PMID 16429126]; TAF12 (IntAct) [PMID 21734642]; TAF5 (IntAct) [PMID 21734642]; TAN1 (IntAct/BioGRID) [PMID 16554755]; TPS2 (IntAct) [PMID 16429126]; TYW1 (IntAct) [PMID 16429126]; UTP20 (IntAct) [PMID 16429126]; XRN1 (IntAct) [PMID 16429126].
MRPL22 is in a complex with MRPL1 (IntAct) [PMID 14681455, 25609543, 28154081]; MRPL10 (IntAct) [PMID 14681455, 25609543, 28154081]; MRPL11 (IntAct) [PMID 14681455, 25609543, 28154081]; MRPL13 (IntAct) [PMID 14681455, 25609543, 28154081]; MRPL15 (IntAct) [PMID 14681455, 25609543, 28154081]; MRPL16 (IntAct) [PMID 14681455, 25609543, 28154081]; MRPL17 (IntAct) [PMID 14681455, 25609543, 28154081]; MRPL19 (IntAct) [PMID 14681455, 25609543, 28154081]; MRPL20 (IntAct) [PMID 14681455, 25609543, 28154081]; MRPL23 (IntAct) [PMID 14681455, 25609543, 28154081]; MRPL24 (IntAct) [PMID 14681455, 25609543, 28154081]; MRPL27 (IntAct) [PMID 14681455, 25609543, 28154081]; MRPL28 (IntAct) [PMID 14681455, 25609543, 28154081]; MRPL3 (IntAct) [PMID 14681455, 25609543, 28154081]; MRPL32 (IntAct) [PMID 14681455, 25609543, 28154081]; MRPL33 (IntAct) [PMID 14681455, 25609543, 28154081]; MRPL35 (IntAct) [PMID 14681455, 25609543, 28154081]; MRPL36 (IntAct) [PMID 14681455, 25609543, 28154081]; MRPL37 (IntAct) [PMID 14681455, 25609543, 28154081]; MRPL38 (IntAct) [PMID 14681455, 25609543, 28154081]; MRPL39 (IntAct) [PMID 14681455, 25609543, 28154081]; MRPL4 (IntAct) [PMID 14681455, 25609543, 28154081]; MRPL40 (IntAct) [PMID 14681455, 25609543, 28154081]; MRPL44 (IntAct) [PMID 14681455, 25609543, 28154081]; MRPL49 (IntAct) [PMID 14681455, 25609543, 28154081].
MRPL22 is in a complex with MRPL50 (IntAct) [PMID 14681455, 25609543, 28154081]; MRPL51 (IntAct) [PMID 14681455, 25609543, 28154081]; MRPL9 (IntAct) [PMID 14681455, 25609543, 28154081].